Organism: Homo sapiens
Source: Gene Ontology annotations
Aspect: biological process
Evidence codes: IEA electronic annotation; ISS sequence or structural similarity

Genes annotated directly (2):
- INHBA (inhibin subunit beta A): involved in, ISS; IEA
- INHBB (inhibin subunit beta B): involved in, ISS; IEA

GO term: positive regulation of ovulation
Any process that activates or increases the frequency, rate or extent of ovulation, the release of a mature ovum/oocyte from an ovary.
Identifier: GO:0060279
Parent terms: is a positive regulation of multicellular organismal process; is a regulation of ovulation; is a positive regulation of reproductive process
Regulates: positively regulates ovulation
